Set: GOMF_RNA_POLYMERASE_III_TRANSCRIPTION_REGULATORY_REGION_SEQUENCE_SPECIFIC_DNA_BINDING
Species: Mus musculus
Database: MSigDB 2026.2.Mm, GO molecular function
Description: RNA polymerase III transcription regulatory region sequence-specific DNA binding
Exact source: GO:0001016

Members (9):
- Snapc3 (small nuclear RNA activating complex, polypeptide 3)
- Snapc4 (small nuclear RNA activating complex, polypeptide 4)
- Brf1 (BRF1, RNA polymerase III transcription initiation factor 90 kDa subunit)
- Brf2 (BRF2, RNA polymerase III transcription initiation factor 50kDa subunit)
- Gtf3c2 (general transcription factor IIIC, polypeptide 2, beta)
- Prdx5 (peroxiredoxin 5)
- Bdp1 (B double prime 1, subunit of RNA polymerase III transcription initiation factor IIIB)
- Mtor (mechanistic target of rapamycin kinase)
- Maf1 (MAF1 homolog, negative regulator of RNA polymerase III)
